Gene set: mRNA_SMARCA4_22196727
Species: Homo sapiens
Database: Harmonizome dataset ESCAPE Omics Signatures of Genes and Proteins for Stem Cells
Study: PMID:22196727
Set type: PubMedID
Association: gene-PubMedID associations by PubMedID of publication reporting gene signature
Measurement: association by data aggregation

Positive association (135):
- ABRACL (ABRA C-terminal like)
- ACSS1 (acyl-CoA synthetase short chain family member 1)
- ACTA1 (actin alpha 1, skeletal muscle)
- AFAP1L2 (actin filament associated protein 1 like 2)
- AGPAT4 (1-acylglycerol-3-phosphate O-acyltransferase 4)
- AHSG (alpha 2-HS glycoprotein)
- ANKH (ANKH inorganic pyrophosphate transport regulator)
- AP1M2 (adaptor related protein complex 1 subunit mu 2)
- APOBEC2 (apolipoprotein B mRNA editing enzyme catalytic subunit 2)
- ASPG (asparaginase)
- ATP1B1 (ATPase Na+/K+ transporting subunit beta 1)
- AURKC (aurora kinase C)
- B3GALNT1 (beta-1,3-N-acetylgalactosaminyltransferase 1 (Globoside blood group))
- B4GALNT4 (beta-1,4-N-acetyl-galactosaminyltransferase 4)
- BCL6 (BCL6 transcription repressor)
- BCL6B (BCL6B transcription repressor)
- C11orf52 (chromosome 11 open reading frame 52)
- CABS1 (calcium binding protein, spermatid associated 1)
- CALML4 (calmodulin like 4)
- CATSPERZ (catsper channel auxiliary subunit zeta)
- CCL25 (C-C motif chemokine ligand 25)
- CCND2 (cyclin D2)
- CD79B (CD79b molecule)
- CDC42EP1 (CDC42 effector protein 1)
- CDH2 (cadherin 2)
- CDH4 (cadherin 4)
- CFHR1 (complement factor H related 1)
- CHST3 (carbohydrate sulfotransferase 3)
- CLDN6 (claudin 6)
- CLDN7 (claudin 7)
- CLGN (calmegin)
- CLTB (clathrin light chain B)
- CMTM7 (CKLF like MARVEL transmembrane domain containing 7)
- COTL1 (coactosin like F-actin binding protein 1)
- CRB3 (crumbs cell polarity complex component 3)
- DDC (dopa decarboxylase)
- DIO3 (iodothyronine deiodinase 3)
- DNASE2 (deoxyribonuclease 2, lysosomal)
- DPYS (dihydropyrimidinase)
- EEIG1 (estrogen-induced osteoclastogenesis regulator 1)
- EGR1 (early growth response 1)
- ELK3 (ETS transcription factor ELK3)
- EMP1 (epithelial membrane protein 1)
- FBLIM1 (filamin binding LIM protein 1)
- FCGR2B (Fc gamma receptor IIb)
- FETUB (fetuin B)
- FLNC (filamin C)
- FUCA2 (alpha-L-fucosidase 2)
- GDF15 (growth differentiation factor 15)
- GLRX (glutaredoxin)
- GNA14 (G protein subunit alpha 14)
- GPR83 (G protein-coupled receptor 83)
- GPX2 (glutathione peroxidase 2)
- GSTM3 (glutathione S-transferase mu 3)
- GULP1 (GULP PTB domain containing engulfment adaptor 1)
- HAL (histidine ammonia-lyase)
- HLA-A (major histocompatibility complex, class I, A)
- HNF1A (HNF1 homeobox A)
- HSPB8 (heat shock protein family B (small) member 8)
- ICA1 (islet cell autoantigen 1)
- ICA1L (islet cell autoantigen 1 like)
- IGSF21 (immunoglobin superfamily member 21)
- IL13RA1 (interleukin 13 receptor subunit alpha 1)
- IL17RC (interleukin 17 receptor C)
- IL34 (interleukin 34)
- IL36R (interleukin 36 receptor)
- ILDR1 (immunoglobulin like domain containing receptor 1)
- INHBE (inhibin subunit beta E)
- IRF1 (interferon regulatory factor 1)
- IRGM (immunity related GTPase M)
- JAG1 (jagged canonical Notch ligand 1)
- JDP2 (Jun dimerization protein 2)
- KCNK1 (potassium two pore domain channel subfamily K member 1)
- KDF1 (keratinocyte differentiation factor 1)
- KIT (KIT proto-oncogene, receptor tyrosine kinase)
- KLK3 (kallikrein related peptidase 3)
- KRT19 (keratin 19)
- LAMC2 (laminin subunit gamma 2)
- LIMS2 (LIM zinc finger domain containing 2)
- LNX1 (ligand of numb-protein X 1)
- LRFN4 (leucine rich repeat and fibronectin type III domain containing 4)
- LRRC34 (leucine rich repeat containing 34)
- LY6G6D (lymphocyte antigen 6 family member G6D)
- LY6G6E (lymphocyte antigen 6 family member G6E (pseudogene))
- MARCKS (myristoylated alanine rich protein kinase C substrate)
- MDFIC (MyoD family inhibitor domain containing)
- MID1IP1 (MID1 interacting protein 1)
- MPZL2 (myelin protein zero like 2)
- MYBPC2 (myosin binding protein C2)
- MYL7 (myosin light chain 7)
- MYO18B (myosin XVIIIB)
- NKX6-2 (NK6 homeobox 2)
- NUPR1 (nuclear protein 1, transcriptional regulator)
- NXPH3 (neurexophilin 3)
- OVOL2 (ovo like zinc finger 2)
- P3H4 (prolyl 3-hydroxylase family member 4 (inactive))
- PCOLCE (procollagen C-endopeptidase enhancer)
- PCOLCE2 (procollagen C-endopeptidase enhancer 2)
- PDE9A (phosphodiesterase 9A)
- PERP (p53 apoptosis effector related to PMP22)
- PHYHD1 (phytanoyl-CoA dioxygenase domain containing 1)
- PIWIL4 (piwi like RNA-mediated gene silencing 4)
- PLA2G7 (phospholipase A2 group VII)
- PLXNC1 (plexin C1)
- PMEPA1 (prostate transmembrane protein, androgen induced 1)
- PPARGC1B (PPARG coactivator 1 beta)
- PPP1R14D (protein phosphatase 1 regulatory inhibitor subunit 14D)
- PROC (protein C, inactivator of coagulation factors Va and VIIIa)
- RAB31 (RAB31, member RAS oncogene family)
- SERP2 (stress associated endoplasmic reticulum protein family member 2)
- SERPINB1 (serpin family B member 1)
- SERPINH1 (serpin family H member 1)
- SGK1 (serum/glucocorticoid regulated kinase 1)
- SH3BP1 (SH3 domain binding protein 1)
- SIGIRR (single Ig and TIR domain containing)
- SLC30A2 (solute carrier family 30 member 2)
- SLC46A3 (solute carrier family 46 member 3)
- SLC4A7 (solute carrier family 4 member 7)
- SLC51A (solute carrier family 51 member A)
- SMARCA4 (SWI/SNF related BAF chromatin remodeling complex subunit ATPase 4)
- SOX11 (SRY-box transcription factor 11)
- STAT4 (signal transducer and activator of transcription 4)
- STX3 (syntaxin 3)
- SYNJ2 (synaptojanin 2)
- THPO (thrombopoietin)
- THSD1 (thrombospondin type 1 domain containing 1)
- THY1 (Thy-1 cell surface antigen)
- TNFRSF1A (TNF receptor superfamily member 1A)
- TNFRSF1B (TNF receptor superfamily member 1B)
- TRH (thyrotropin releasing hormone)
- TSPAN7 (tetraspanin 7)
- TXLNB (taxilin beta)
- VAT1L (vesicle amine transport 1 like)
- VEGFA (vascular endothelial growth factor A)
- WSCD2 (WSC domain sialate O sulfotransferase 2)

Negative association (80):
COMMD3, THAP12, CFAP161, BMI1, FGD2, CLNK, WNK3, ARL6IP5, PHF21A, GADD45B, RGS2, ZNF606, CXCL10, MSLN, DDX3X, NME4, PLA1A, BMERB1, G6PC2, TNKS2, B3GNT7, NOG, RNF20, NPM2, GSTA3,
ALOX15, NKRF, ARHGAP19, SP4, NCOA7, ATG10, TMEM45B, ANKRD35, DNASE1, APOC4, HOXD10, GRP, SPAG6, LMNB1, SPACA9, RLBP1, FEZ1, SCN3B, CFAP45, KCNE5, ZCWPW1, CFAP206, ACP5, RAPGEFL1, SDK1,
DAPK2, SAMD12, TMPRSS11D, RSPO1, CA3, CIMAP3, CITED4, FGF3, ELAVL4, HAND1, FZD2, SEMA3E, VCPIP1, PPP1R9A, LALBA, ABCB9, LTB, EML5, ABHD3, SMURF2, XPNPEP2, TNFSF13, PHLDA1, TGM2, PDZD2,
CFH, STYK1, CAST, HPCAL4, PTPN22
